Nitrosamide
Homo sapiens, DSigDB

Evidence: text mining of abstracts

Genes named with it (5):
- CFB (complement factor B): PMID 24747397, 23999744, 23416265, 24730662, 24602912, 24956458
- CYGB (cytoglobin): PMID 21435887, 23752126, 23983642, 20061389, 21395539, 21745589
- CYP2B6 (cytochrome P450 family 2 subfamily B member 6): PMID 23591849, 20061389, 23112005, 23884085, 23186213
- CYP2C8 (cytochrome P450 family 2 subfamily C member 8): PMID 23591849, 23983642, 23983642, 23983642, 21395539, 21473878
- TRAPPC9 (trafficking protein particle complex subunit 9): PMID 24476593, 22940482, 23786353, 22125764, 21819861
